ENPP5 (Homo sapiens): relations recorded in curated interaction databases

ENPP5 interacts with CFTR (IntAct) [PMID 35156780]; FBXO2 (BioGRID) [PMID 33961781]; HNRNPL (BioGRID) [PMID 28611215]; MECP2 (BIND) [PMID 14633992]; SIGLECL1 (BioGRID) [PMID 33961781]; SKP1 (BioGRID) [PMID 33961781]; TIAM1 (IntAct) [PMID 35914814].